# TG(20:1(11Z)/18:2(9Z,12Z)/22:6(4Z,7Z,10Z,13Z,16Z,19Z))

Organism: Homo sapiens
Source: Harmonizome dataset HMDB Metabolites of Enzymes
Set type: metabolite
Association: protein-metabolite associations by manual literature curation
Measurement: association by literature curation

Genes (34):
- APOA1 (apolipoprotein A1)
- APOA4 (apolipoprotein A4)
- APOA5 (apolipoprotein A5)
- APOB (apolipoprotein B)
- APOC3 (apolipoprotein C3)
- APOE (apolipoprotein E)
- CD36 (CD36 molecule (CD36 blood group))
- CEL (carboxyl ester lipase)
- CES1 (carboxylesterase 1)
- CETP (cholesteryl ester transfer protein)
- CPT1A (carnitine palmitoyltransferase 1A)
- CPT1B (carnitine palmitoyltransferase 1B)
- CPT2 (carnitine palmitoyltransferase 2)
- DGAT1 (diacylglycerol O-acyltransferase 1)
- DGAT2 (diacylglycerol O-acyltransferase 2)
- LIPA (lipase A, lysosomal acid type)
- LIPC (lipase C, hepatic type)
- LIPE (lipase E, hormone sensitive type)
- LIPF (lipase F, gastric type)
- LIPG (lipase G, endothelial type)
- LPL (lipoprotein lipase)
- MGLL (monoglyceride lipase)
- MOGAT1 (monoacylglycerol O-acyltransferase 1)
- MOGAT2 (monoacylglycerol O-acyltransferase 2)
- MOGAT3 (monoacylglycerol O-acyltransferase 3)
- MTTP (microsomal triglyceride transfer protein)
- P4HB (prolyl 4-hydroxylase subunit beta)
- PLB1 (phospholipase B1)
- PNLIP (pancreatic lipase)
- PNLIPRP1 (pancreatic lipase related protein 1)
- PNLIPRP2 (pancreatic lipase related protein 2 (gene/pseudogene))
- PNPLA3 (patatin like domain 3, 1-acylglycerol-3-phosphate O-acyltransferase)
- PNPLA4 (patatin like domain 4, phospholipase and triacylglycerol lipase)
- SLC27A1 (solute carrier family 27 member 1)

Link: http://www.hmdb.ca/metabolites/HMDB50602
